Organism: Xenopus tropicalis
Source: Gene Ontology annotations
Aspect: molecular function
Evidence codes: IBA biological aspect of ancestor; IEA electronic annotation

Genes annotated directly (1):
- dpm1: enables, IEA; IBA

GO term: dolichyl-phosphate beta-D-mannosyltransferase activity
Catalysis of the reaction: GDP-mannose + dolichyl phosphate = GDP + dolichyl D-mannosyl phosphate.
Identifier: GO:0004582
Synonyms: dolichol-phosphate-mannose synthase activity; DPM synthase activity
Parent terms: is a mannosyltransferase activity
